Organism: Bos taurus
Source: Gene Ontology annotations
Aspect: molecular function
Evidence codes: IEA electronic annotation

Genes annotated directly (1):
- OGG1 (8-oxoguanine DNA glycosylase): enables, IEA

GO term: oxidized purine nucleobase lesion DNA N-glycosylase activity
Catalysis of the removal of oxidized purine bases by cleaving the N-C1' glycosidic bond between the oxidized purine and the deoxyribose sugar. The reaction involves the formation of a covalent enzyme-substrate intermediate. Release of the enzyme and free base by a beta-elimination or a beta, gamma-elimination mechanism results in the cleavage of the DNA backbone 3' of the apurinic (AP) site.
Identifier: GO:0008534
Synonyms: oxidized purine base lesion DNA N-glycosylase activity
Parent terms: is a oxidized base lesion DNA N-glycosylase activity
Child terms with annotated genes: 8-oxo-7,8-dihydroguanine DNA N-glycosylase activity (1)
